Disease: short-rib thoracic dysplasia 7 with or without polydactyly
Species: Rattus norvegicus
Database: Rat Genome Database disease ontology annotations
Description: An asphyxiating thoracic dystrophy that has material basis in homozygous or compound heterozygous mutation in the WDR35 gene on chromosome 2p21.1.
Identifier: DOID:0110090
Synonyms: short rib-polydactyly syndrome 5; short rib-polydactyly syndrome type V; SRPS5; SRTD7
Parent terms: is a asphyxiating thoracic dystrophy; is a autosomal recessive disease; is a digenic disease
Evidence codes: ISO sequence orthology; ISS sequence or structural similarity

Genes annotated directly (1):
- Wdr35 (WD repeat domain 35): ISO from OMIM; ISO from ClinVar PMID:16199547; ISS from MouseDO
